Disease: autosomal dominant nonsyndromic deafness 3B
Species: Rattus norvegicus
Database: Alliance of Genome Resources disease annotations
Description: An autosomal dominant nonsyndromic deafness that has material basis in mutation in the GJB6 gene on chromosome 13q12.
Identifier: DOID:0110565
Synonyms: autosomal dominant deafness 3B; AUTOSOMAL DOMINANT NONSYNDROMIC HEARING LOSS 3B; DFNA3B
Parent terms: is a autosomal dominant nonsyndromic deafness
Evidence codes: IEA electronic annotation

Associated genes (1):
- Gjb6 (gap junction protein, beta 6): implicated via orthology, IEA based on GJB6 (Hsa)
